Organism: Homo sapiens
Source: Enrichr library Rummagene signatures
Set type: gene sets mined from supplementary tables of open-access papers
Resource: https://rummagene.com/

Labelled up (430):
ABHD12B ABI3 ACHE ACKR3 ACOX3 ACSM4 ACVRL1 ADAM19 ADAMTS4 ADAMTSL4 ADGRE2 ADGRE5 ADGRF4 ADGRG7 ADGRL4 ADORA2A AHNAK2 ALOX5 ALPK3 ALS2CL ANGPT4 ANKRD1 ANKRD33B ANKRD34A ANO9
ANXA1 APOBEC3B APOBEC3D APOBEC3F APOBEC3G APOBEC3H APOL1 APOL2 APOL3 APOL4 ARHGAP40 ARHGEF15 ARRB1 ATXN1 BATF2 BATF3 BDKRB2 BHLHE22 BHLHE40 BRDT BSPRY C1QL4 C3 CASP8 CASQ1
CAV2 CBR3 CCDC81 CCKBR CCL2 CCR7 CD177 CD300E CD48 CD70 CD74 CDC42EP5 CDH22 CDK5R2 CDKN2A CDKN2B CER1 CFD CFLAR CHRNA1 CILP CLDN4 CLDN7 CLIC6 CMKLR1
CNGA4 COL5A2 COL5A3 COL6A3 COL7A1 CORO2A CREB5 CRHBP CRIP1 CRLF1 CSDC2 CSRNP1 CTSF CXCL1 CXCL2 CXCL3 CXCL5 CXCL6 CXCR4 CXCR5 CYGB CYP26A1 CYP3A5 DACT2 DCLK3
DDI2 DES DHRS2 DIO3 DKK4 DLC1 DNMT3L DOC2B DPPA2 DRGX DSC3 DSCAM DTX3L DUSP8 EBI3 ECM1 ECSCR EEF1A2 EFHD1 EGF EHD2 EID3 ELF3 ELOVL2 ENG
ENTPD2 EPPK1 EPSTI1 ESAM EVI2B EVPL EXOC3L2 F12 FAM20A FGD5 FGF17 FGFRL1 FMN2 FOSL1 FOXI1 FOXQ1 FOXS1 FZD5 GABRA1 GAL GATA3 GATA4 GATA6 GDF15 GIPC3
GIPR GLIPR1 GP1BB GP6 GPR37 GPR39 GPR4 GRIN2D GSC HCK HELZ2 HES2 HHEX HKDC1 HLA-DRA HSH2D HSPB8 ICAM1 IER3 IFI27 IFI27L1 IFI27L2 IFI30 IFI44L IGFBP6
IGFBPL1 IL11 IL17RA IL18R1 IL1A IL2RB IL33R IL6 IL6R INPP4B INSYN2B IP6K3 ITGA3 ITGA9 ITGAX ITLN1 ITLN2 JAKMIP1 KCNB2 KCNF1 KCNH7 KCNJ5 KCNK12 KCNK6 KIFC3
KLC3 KLF2 KLF5 KLK6 KREMEN2 KRT15 KRT17 LAMB3 LAMC3 LAMP3 LAPTM5 LCK LDLRAD4 LEFTY1 LEFTY2 LGALS1 LGALS12 LGALS9 LGALS9B LGALS9C LHX1 LIPH LMNTD1 LONRF3 LOXL4
LRG1 LRRC38 LTB LZTS1 MAMDC2 MATN3 MATN4 MCAM MCTP2 MELTF MICOS10-NBL1 MISP MIXL1 MLPH MMP9 MNDA MOBP MUC4 MX1 MX2 MYCT1 MYO1F MYOCD MYOG MYRIP
NATD1 NBL1 NCR1 NFIC NLRP12 NLRP2 NLRP7 NOX4 NPPB NR0B1 NTN1 NTS NXPH4 OAS1 OAS2 OAS3 OASL OLFML2A OLR1 OSGIN1 OSMR OVCH2 PAG1 PARP10 PARP12
PCP4L1 PDE4D PDGFB PDLIM3 PDZD7 PGF PHLDA2 PHOSPHO1 PIK3CD PIK3R5 PIK3R6 PKHD1L1 PLAU PLCXD3 PLD1 PLEKHA2 PLP2 PLPP4 PLXNA2 PLXNA4 PLXND1 PMEPA1 POMK POU2F3 PPP1R13L
PPP1R14A PPP1R16B PRDM1 PROSER2 PRSS12 PSMB9 PTAFR PTGER4 PTHLH PTPRH PTPRN PYHIN1 PYY PYY3 RAB17 RAB31 RAB37 RAC2 RASGRP3 RASL10A RFPL1 RFPL2 RFPL3 RFPL4A RFPL4AL1
RGCC RNF223 RRAD RTBDN RUNX3 S100A14 S100A3 S1PR3 S1PR5 SACK1A SACK1F SCARF1 SEMG1 SEMG2 SERPINB9 SERPINE1 SEZ6L SFN SHB SHFL SLC16A3 SLC22A1 SLC2A14 SLC2A3 SLC34A2
SLC35F3 SLC36A2 SLC40A1 SLC46A3 SLC52A3 SLC5A9 SLC6A17 SLFN5 SMIM11 SNAP25 SOX17 SOX18 SP100 SPOCK1 SPP1 SPSB1 ST6GALNAC2 STC1 STMN2 SULT1A1 SULT1A2 SULT1A3 SULT1A4 SULT1C3 SULT1C4
SYNE3 SYNM SYNPO SYNPR SYT17 SYT4 TAGLN2 TAP1 TBX1 TBXA2R TCEAL7 TDRD7 TFCP2L1 TFF1 TFPI2 TGFB1 TINAGL1 TLE2 TLR6 TM6SF1 TMBIM1 TMCC3 TMEM119 TMEM130 TMEM154
TMEM200B TMEM54 TNC TNF TNFAIP3 TNFRSF9 TNFSF14 TNFSF9 TNR TNS4 TOR4A TOX2 TP53TG5 TRIB3 TRIM38 TRIM47 TRPA1 TRPM2 TRPV2 TSPEAR UAP1L1 UCN2 UPK1B VGF VWF
WFDC2 XAF1 XKR4 ZAP70 ZYG11A

Gene set: PMC10071711-13287 2023 3290 MOESM2 ESM.xlsx-supplementary table3-Table S3 Up-Regulated Genes In Crotonate Treated hEPS Cells
Study: PMC10071711
